Transcription factor: CRX (cone-rod homeobox)
Species: Homo sapiens
Database: TFLink, small-scale evidence

Targets (5):
- BEST1 (bestrophin 1): inferred by curator [TRRUST]; PMID 29087512, 18849347
- NR2E3 (nuclear receptor subfamily 2 group E member 3): inferred by curator [TRRUST]; PMID 29087512, 18294621
- RBP3 (retinol binding protein 3): inferred by curator [TRRUST]; PMID 29087512, 11934446, 12409453, 15277472
- RHO (rhodopsin): inferred by curator [TRRUST]; PMID 29087512, 15277472
- RS1 (retinoschisin 1): inferred by curator [TRRUST]; PMID 18927113, 29087512
